3-hydroxyisobutyryl-CoA hydrolase activity
Xenopus tropicalis, Gene Ontology annotations

Catalysis of the reaction: 3-hydroxy-2-methylpropanoyl-CoA + H2O = CoA + 3-hydroxy-2-methylpropanoate.

Identifier: GO:0003860
Parent terms: is a short-chain fatty acyl-CoA hydrolase activity
Aspect: molecular function
Evidence codes: IBA biological aspect of ancestor; IEA electronic annotation

Genes annotated directly (1):
- hibch (3-hydroxyisobutyryl-CoA hydrolase): enables, IEA; IBA
